XANOMELINE
Homo sapiens, DGIdb

Targets (15):
- HTR2C (5-hydroxytryptamine receptor 2C): inhibitor; GuideToPharmacology
- CHRM2 (cholinergic receptor muscarinic 2): agonist; GuideToPharmacology
- HTR7 (5-hydroxytryptamine receptor 7): agonist; GuideToPharmacology
- HTR1E (5-hydroxytryptamine receptor 1E): agonist; GuideToPharmacology
- HTR1B (5-hydroxytryptamine receptor 1B): agonist; GuideToPharmacology
- HTR6 (5-hydroxytryptamine receptor 6): agonist; GuideToPharmacology
- HTR2A (5-hydroxytryptamine receptor 2A): inhibitor; GuideToPharmacology
- CHRM1 (cholinergic receptor muscarinic 1): agonist; ChEMBL, GuideToPharmacology
- CHRM5 (cholinergic receptor muscarinic 5): agonist; GuideToPharmacology
- HTR1F (5-hydroxytryptamine receptor 1F): agonist; GuideToPharmacology
- HTR1D (5-hydroxytryptamine receptor 1D): agonist; GuideToPharmacology
- HTR1A (5-hydroxytryptamine receptor 1A): agonist; GuideToPharmacology
- CHRM4 (cholinergic receptor muscarinic 4): agonist; ChEMBL, GuideToPharmacology
- CHRM3 (cholinergic receptor muscarinic 3): agonist; GuideToPharmacology
- HTR2B (5-hydroxytryptamine receptor 2B): inhibitor; GuideToPharmacology
